# social withdrawal

Organism: Mus musculus (genes given as human orthologs)
Source: Harmonizome dataset MPO Gene-Phenotype Associations
Set type: phenotype
Association: gene-phenotype associations from phenotyping studies of knockout mice
Measurement: association by various assays depending on phenotype

reclusive behavior; the tendency to refrain from participating in social situations and to seek isolation (Mammalian Phenotype Ontology, MP_0001361)

Genes (10):
CDKL5, CNTNAP2, FMR1, GRIN1, GRIN2B, MAGED1, MAP6, SHANK3, SLC6A4, SYNGAP1

Link: http://www.informatics.jax.org/searches/Phat.cgi?id=MP:0001361
